Organism: Homo sapiens
Source: ChEA3 tissue library, adipose
Content: genes co-expressed with the factor in samples of this tissue

Co-expressed genes (300):
AC013474.4, SLC25A21, RNASE10, SCML4, ZIK1, ZNF16, MAP1LC3B2, VWA5B1, SRGAP2D, TRPM6, GTF2IP7, AFG2B, C11orf71, RP11-408P14.1, BAIAP3, EZH2, DZIP1L, RGN, TRIM68, TMEM185A, MPLKIP, INO80B, RP11-77H9.1, AFG3L1P, MTATP8P2,
LTC4S, TBXA2R, FAM131A, IL23A, RGL3, DNAJC14, COQ10A, RCN1P2, INSIG2, DRG2, ANKS4B, CTTNBP2, FGD3, TSLIG3C, GRIA4, PPP1R16B, IQCN, TMEM179B, SEMA6C, CIPC, CCDC162P, ADH1C, DGKQ, BOLA3, SEC22A,
SNX7, OSTF1, SLC25A18, BACC1, ZNF423, SEC22C, ZNG1C, MALSU1, MESD, RNASEH2C, CC2D1A, CAMK2G, NT5C3B, LRRN3, BACE2, MTCO2P12, C3orf62, PPARD, MRPL49, SRD5A3, MMP25, FZD5, ERBB3, ZNF469, ZNF383,
AKIRIN1, ADAP2, VSIG4, OTUB1, LLPH, ZNF761, DTWD1, DENND10, UBE3B, VWA8, ARHGEF10L, COG3, FAM3A, CXCL16, ZER1, GNPTAB, CEP192, DACT3, MACC1, RNF103, RUFY3, CFAP97, ITGAM, GINM1, AC006509.7,
KIAA0319L, H2AC25, FBXO9, TLCD4, MRPS7, SGPL1, EMC4, RHOXF2B, TMX1, ZNF219, GOLT1B, THOC2, RBPJ, RSPRY1, N4BP1, LRCH3, PNPLA6, RASGRP3, RABEP1, CORO1A, LCMT2, RBBP7, ATP5MC3, FXR2, MOB3A,
PRR5, PDP2, C5orf24, CASKIN2, PPIG, RTF2, NPC1, BCL2L13, AGL, MIGA1, RAPGEF2, TMEM64, DDX52, SMC1A, FER, EP400, AKT3, RP11-701H24.9, SMC4, PLEKHA1, PPP3CB, PISD, MAPK9, SLCO2B1, TMEM107,
GIMAP4, PDXDC1, EMC3, ITPK1, SH3BP2, SEPTIN10, MARCHF7, RPS3, UBE2G2, PLEKHM2, SNHG32, SYPL1, SREK1, DCUN1D1, RBBP4, SUPT6H, ZFHX3, CIC, ZMYM2, BIN1, CCAR1, UROS, RABGGTB, PRPF8, PSMD1,
RP5-1193P9.4, RP3-357I16.1, AARS1P1, ABC8-43014700C16.1, AC005042.1, AC006335.10, AC006499.9, AC007322.3, AC007322.5, AC007742.3, AC008622.1, AC009121.1, LINC03052, AC010086.5, AC010141.8, AC010154.2, AC010518.3, AC011380.1, AC012363.1, AC016734.1, AC017019.1, AC018902.1, AC022210.1, AC026449.1, AC055866.1,
AC063956.1, AC063956.2, AC069157.1, AC069499.1, AC073130.2, AC087651.1, AC091304.1, AC097463.2, AC098784.1, AC104581.1, AC105009.1, AC126407.1, AC127391.3, AF196972.10, AL049872.1, AL133475.1, AL135842.1, AL138751.1, AL158839.1, AL162426.1, AL356135.1, AP000350.7, AP001506.1, AP001888.1, BTG4P1,
CDY12P, CDY13P, CDY15P, CDY19P, CDY8P, CH17-184J24.2, CH17-184J24.3, CH17-184J24.4, CH17-184J24.5, CH17-220P3.1, CH17-220P3.2, CH17-220P3.3, CH17-223I5.1, CH17-223I5.7, CLUHP2, COX6CP8, CR759815.1, CR847794.1, CT476828.1, CT476828.10, CT476828.12, CT476828.13, CT476828.14, CT476828.15, CT476828.16,
CT476828.17, CT476828.18, CT476828.19, CT476828.2, CT476828.23, CT476828.24, CT476828.25, CT476828.3, CT476828.4, CT476828.6, CT476828.7, CT476828.8, CT476828.9, CT47A10, CT47A2, CT47A3, CT47A4, CT47A5, CT47A6, CT47A8, CT47A9, CTA-125H2.3, CTD-2031P19.4, CTD-2057D4.2, CTD-2194M22.1,
CTD-2230M5.1, CTD-2526A2.6, CTD-3216D2.4, CU104787.1, DASS-23B5.2, DAZ3, DEFB105B, DEFB106B, DEFB113, DEFB117, DNAJC19P3, DNM1P30, DUX4L10, DUX4L11, DUX4L12, DUX4L14, DUX4L15, DUX4L21, DBET, FABP5P13, FCF1P9, GNG5P1, GS1-309P15.3, GU182338.2, GU182343.7

Transcription factor: ZNF763 (zinc finger protein 763)
